# PPP4R3B

Organism: Homo sapiens
Source: miEAA, miRTarBase mature

microRNAs (3):
- hsa-miR-106b-5p
- hsa-miR-16-5p
- hsa-miR-31-5p
